bisoprolol pharmacodynamics pathway
Rattus norvegicus, Rat Genome Database Pathway Ontology annotations

The pathway of bisoprolol-target interaction and of the biochemical or physiological responses to drug. The drug is a selective antagonist of beta adrenergic type 1 receptor. Genetic variations can cause differences in the response of the organism to the drug.

Identifier: PW:0002158
Parent terms: is a bisoprolol drug pathway
Evidence codes: ISO sequence orthology

Genes annotated directly: ISO from SMPDB (59):
- Abcc8 (ATP binding cassette subfamily C member 8)
- Abcc9 (ATP binding cassette subfamily C member 9)
- Adrb1 (adrenoceptor beta 1)
- Agtr1a (angiotensin II receptor, type 1a)
- Atp1a1 (ATPase Na+/K+ transporting subunit alpha 1)
- Atp1a2 (ATPase Na+/K+ transporting subunit alpha 2)
- Atp1a3 (ATPase Na+/K+ transporting subunit alpha 3)
- Atp1a4 (ATPase Na+/K+ transporting subunit alpha 4)
- Atp1b1 (ATPase Na+/K+ transporting subunit beta 1)
- Atp1b2 (ATPase Na+/K+ transporting subunit beta 2)
- Atp1b3 (ATPase Na+/K+ transporting subunit beta 3)
- Atp1b4 (ATPase Na+/K+ transporting family member beta 4)
- Atp2a2 (ATPase sarcoplasmic/endoplasmic reticulum Ca2+ transporting 2)
- Cacna1c (calcium voltage-gated channel subunit alpha1 C)
- Cacna1g (calcium voltage-gated channel subunit alpha1 G)
- Cacna1h (calcium voltage-gated channel subunit alpha1 H)
- Cacna2d2 (calcium voltage-gated channel auxiliary subunit alpha2delta 2)
- Cacnb1 (calcium voltage-gated channel auxiliary subunit beta 1)
- Calm1 (calmodulin 1)
- Chrm2 (cholinergic receptor, muscarinic 2)
- Dlg1 (discs large MAGUK scaffold protein 1)
- Fxyd2 (FXYD domain-containing ion transport regulator 2)
- Hcn4 (hyperpolarization activated cyclic nucleotide-gated potassium channel 4)
- Itpr1 (inositol 1,4,5-trisphosphate receptor, type 1)
- Kcna5 (potassium voltage-gated channel subfamily A member 5)
- Kcnd3 (potassium voltage-gated channel subfamily D member 3)
- Kcne1 (potassium voltage-gated channel subfamily E regulatory subunit 1)
- Kcne2 (potassium voltage-gated channel subfamily E regulatory subunit 2)
- Kcnh2 (potassium voltage-gated channel subfamily H member 2)
- Kcnip2 (potassium voltage-gated channel interacting protein 2)
- Kcnj11 (potassium inwardly-rectifying channel, subfamily J, member 11)
- Kcnj2 (potassium inwardly-rectifying channel, subfamily J, member 2)
- Kcnj3 (potassium inwardly-rectifying channel, subfamily J, member 3)
- Kcnj4 (potassium inwardly-rectifying channel, subfamily J, member 4)
- Kcnj5 (potassium inwardly-rectifying channel, subfamily J, member 5)
- Kcnj8 (potassium inwardly-rectifying channel, subfamily J, member 8)
- Kcnk1 (potassium two pore domain channel subfamily K member 1)
- Kcnq1 (potassium voltage-gated channel subfamily Q member 1)
- Mylk (myosin light chain kinase)
- Plcb1 (phospholipase C beta 1)
- Pln (phospholamban)
- Prkaca (protein kinase cAMP-activated catalytic subunit alpha)
- Prkar1a (protein kinase cAMP-dependent type I regulatory subunit alpha)
- Ryr2 (ryanodine receptor 2)
- Scn5a (sodium voltage-gated channel alpha subunit 5)
- Slc8a1 (solute carrier family 8 member A1)
- Snta1 (syntrophin, alpha 1)
- Sntb1 (syntrophin, beta 1)
- Sntb2 (syntrophin, beta 2)
- Tnnc1 (troponin C1, slow skeletal and cardiac type)
- Tnnc2 (troponin C2, fast skeletal type)
- Tnni1 (troponin I1, slow skeletal type)
- Tnni2 (troponin I2, fast skeletal type)
- Tnni3 (troponin I3, cardiac type)
- Tnnt1 (troponin T1, slow skeletal type)
- Tnnt2 (troponin T2, cardiac type)
- Tnnt3 (troponin T3, fast skeletal type)
- Tpm1 (tropomyosin 1)
- Tpm2 (tropomyosin 2)
